MP_ABNORMAL_PITUITARY_HORMONE_LEVEL
Mus musculus, MSigDB 2026.2.Mm, Mammalian Phenotype Ontology

aberration in the blood or tissue concentration of any of the hormones secreted by the pituitary

Exact source: MP:0003965

Members (208):
4931414P19Rik, a, Acd, Acvr2a, Adcyap1, Adra1b, Adrm1, Afp, Agpat1, Agtr2, Amh, Anxa1, Ar, Armc5, Arnt2, Avpr1b, Bcl2l2, Bicra, Bmyc, Bnc1, Brs3, Ccdc6, Cdk4, Cdkn2d, Cga,
Chd7, Chst8, Clock, Cnr1, Cort, Cpe, Cpeb3, Crebrf, Crh, Crtc1, Csnk1g2, Ctcf, Cyp11a1, Cyp11b1, Cyp19a1, Ddx20, Dhh, Dio2, Dio3, Dmd, Drd2, Duox2, Egr1, Esr1, Esr2,
Faap100, Fancf, Fancl, Fgf21, Foxa1, Foxe1, Foxn1, Foxo3, Fshb, Fshr, Gabbr1, Gabrb1, Gdf9, Ggt1, Ghr, Ghrh, Ghrhr, Ghsr, Gnrh1, Gnrhr, Gpr3, Grid2, Guf1, Hmx3, Hnf1a,
Hoxa5, Hsd17b1, Hsd17b3, Htr2c, Igf1, Igsf1, Inha, Inhba, Inhbb, Insm1, Irs2, Jund, Kiss1r, Kit, Lama2, Lats1, Leap2, Lep, Lepr, Lhcgr, Lhx3, Lhx4, Lhx9, Lif, Lin28a,
Lmna, Mark2, Mbd5, Mboat4, Mc2r, Med1, Mex3c, Mir205, Mir205hg, Mir505, Mkrn3, Mrap, Mrc1, Ncoa1, Nhlh2, Nkx2-1, Nos1, Nos2, Npc1, Npepps, Npffr1, Npy2r, Nr1h3, Nr3c1, Ntrk2,
Nupr1, Ogn, Olfm1, Otx2, Pax6, Pax8, Pcsk1, Pcsk2, Pcyt1b, Pde8b, Pgr, Phf6, Pik3cb, Pitx2, Plk4, Pomc, Pou1f1, Prl, Prl3c1, Prlr, Prokr2, Prop1, Psen1, Ptdss2, Ptger1,
Ptger3, Ptgs2, Rasgrf1, Rims2, Runx2, Scg5, Serp1, Serpina6, Sirt1, Six5, Six6, Slc16a2, Slc26a7, Slc30a10, Slc39a14, Slc5a5, Socs2, Sod1, Sox2, Sox3, Sst, Sstr2, St3gal4, Star, Stat3,
Stat5b, Stub1, Tac2, Tacr2, Tacr3, Taf4b, Tbx19, Tg, Tgfbr3l, Thra, Thrb, Tlr2, Tmco1, Tnfaip3, Tpo, Tpst2, Trh, Trhr, Trim37, Trpc5, Tsc22d3, Tshr, Ube2q1, Ucn2, Usp26,
Utp14b, Vdr, Vgf, Vip, Xpa, Zfhx3, Zglp1, Zmpste24
